Organism: Mus musculus
Source: miEAA, NPInter precursor

microRNAs (4):
- mmu-mir-148a
- mmu-mir-34a
- mmu-mir-152
- mmu-mir-148b

microRNA set: NONMMUG012438
